# GO0000387 spliceosomal snrnp assembly

Organism: Rattus norvegicus
Source: miEAA, miRWalk GO mature

microRNAs (1):
rno-miR-18a-5p
